olfactory learning
Sus scrofa, Gene Ontology annotations

Any process in an organism in which a relatively long-lasting adaptive behavioral change occurs in response to (repeated) exposure to an olfactory cue.

Identifier: GO:0008355
Parent terms: is a associative learning; is a olfactory behavior
Aspect: biological process
Evidence codes: IEA electronic annotation

Genes annotated directly (1):
- A0A8W4FHF6: involved in, IEA
